# High grade dysplastic nodule

Organism: Homo sapiens
Source: miEAA, MNDR precursor

microRNAs (22):
hsa-mir-424, hsa-mir-199a-2, hsa-mir-101-2, hsa-mir-140, hsa-mir-103a-2, hsa-mir-27b, hsa-mir-100, hsa-mir-125b-2, hsa-mir-16-1, hsa-mir-106b, hsa-mir-181a-1, hsa-mir-10a, hsa-mir-193b, hsa-mir-22, hsa-mir-486-2, hsa-mir-92a-1, hsa-mir-19b-2, hsa-mir-186, hsa-mir-191, hsa-mir-130a, hsa-mir-10b, hsa-mir-200b
